Set: PMC10241773__F2
Species: Homo sapiens
Database: Harmonizome dataset PFOCR Pathway Figure Associations 2024
Description: Epigenetic regulation and therapeutic targets in the tumor microenvironment (Pathway Figure Optical Character Recognition, )
Study: PMC10241773
Link: https://pfocr.wikipathways.org/figures/PMC10241773__F2.html
Set type: pathway
Association: protein-pathway associations extracted from figures in published literature
Measurement: association by literature curation

Genes (17):
ARG1, CCL2, CCR7, CCR8, CD40, CD80, CXCL10, CXCL9, EZH2, HDAC11, HDAC6, METTL3, METTL4, S100A8, SMAD3, USP24, YTHDF1
